TRPS1
Homo sapiens, miEAA, miRTarBase mature

microRNAs (73):
hsa-miR-1-3p, hsa-miR-124-3p, hsa-miR-125a-5p, hsa-miR-1277-5p, hsa-miR-129-5p, hsa-miR-150-5p, hsa-miR-155-5p, hsa-miR-200c-3p, hsa-miR-202-5p, hsa-miR-203a-3p, hsa-miR-2054, hsa-miR-214-3p, hsa-miR-218-5p, hsa-miR-221-3p, hsa-miR-222-3p, hsa-miR-26b-5p, hsa-miR-27b-5p, hsa-miR-28-3p, hsa-miR-302d-3p, hsa-miR-323a-3p, hsa-miR-337-3p, hsa-miR-3606-3p, hsa-miR-3667-5p, hsa-miR-3685, hsa-miR-369-3p,
hsa-miR-371a-5p, hsa-miR-371b-5p, hsa-miR-372-3p, hsa-miR-372-5p, hsa-miR-373-5p, hsa-miR-374a-5p, hsa-miR-374b-5p, hsa-miR-374c-5p, hsa-miR-375-3p, hsa-miR-380-3p, hsa-miR-384, hsa-miR-4269, hsa-miR-4273, hsa-miR-4424, hsa-miR-4514, hsa-miR-4659a-5p, hsa-miR-4659b-5p, hsa-miR-4668-5p, hsa-miR-4677-5p, hsa-miR-4692, hsa-miR-4699-3p, hsa-miR-4742-5p, hsa-miR-4776-3p, hsa-miR-510-3p, hsa-miR-513a-3p,
hsa-miR-513c-3p, hsa-miR-526b-5p, hsa-miR-548c-3p, hsa-miR-548n, hsa-miR-5590-5p, hsa-miR-5692b, hsa-miR-5692c, hsa-miR-590-3p, hsa-miR-593-5p, hsa-miR-616-5p, hsa-miR-6512-5p, hsa-miR-655-3p, hsa-miR-6715b-5p, hsa-miR-6739-3p, hsa-miR-6822-3p, hsa-miR-7156-5p, hsa-miR-760, hsa-miR-767-5p, hsa-miR-8057, hsa-miR-8066, hsa-miR-889-3p, hsa-miR-941, hsa-miR-99b-5p
